GO term: GMP synthase activity
Species: Escherichia coli K-12
Database: Gene Ontology annotations
Description: Catalysis of the reaction: ATP + XMP + NH4+ = AMP + diphosphate + GMP + 2H+.
Identifier: GO:0003921
Parent terms: is a ligase activity, forming carbon-nitrogen bonds; part of GMP synthase (glutamine-hydrolyzing) activity
Aspect: molecular function
Evidence codes: IBA biological aspect of ancestor; IDA direct assay; IEA electronic annotation

Genes annotated directly (1):
- guaA (GMP synthetase): enables, IDA PMID:17103135; IEA; IBA
